Gene set: LINC02549
Species: Homo sapiens
Database: Enrichr library lncHUB lncRNA Co-Expression
Set type: genes whose expression correlates most with the named gene across public RNA-seq samples
Resource: https://amp.pharm.mssm.edu/lnchub/

Genes (100):
ADGRB3 APC ASTN1 ATP1B2 BAALC CADM4 CERS1 CLIP2 CORO2B CSPG5 CTNND2 DBX2 DCLK2 DENND2A DIPK1C DNAJC18 DPF3 DPYSL5 DTNA FAM131B FEZ1 FGF1 FMN2 FOXG1 FYN
GDF1 GFAP GPM6A GPM6B GPR37L1 GPRC5B HEPACAM HEPN1 IGDCC4 ILDR2 IQCJ-SCHIP1 IQCK JAM2 KCNIP1 KLHDC8A LRRC4B LRRN3 MAGI2 MIR9-1HG MLC1 NCAN NIM1K NLGN3 NR2E1 NRCAM
PCDHGA1 PCDHGA10 PCDHGA11 PCDHGA12 PCDHGA2 PCDHGA3 PCDHGA4 PCDHGA5 PCDHGA6 PCDHGA7 PCDHGA8 PCDHGA9 PCDHGB1 PCDHGB2 PCDHGB3 PCDHGB4 PCDHGB5 PCDHGB6 PCDHGB7 PCDHGC3 PCDHGC4 PCDHGC5 PCYT1B PON2 POU3F2
PPP2R2B PTN PTPRA PTPRZ1 QKI RAB41 RASSF2 RFX4 RGMA RGS6 RNF180 SALL2 SCHIP1 SEPTIN7 SFXN5 SLC1A3 SLCO1C1 SRI SYT11 TRIM9 TTYH1 TUBB2B WSCD1 ZDHHC15 ZNF853
